# mitochondrial complex III deficiency nuclear type 5

Organism: Homo sapiens
Source: Alliance of Genome Resources disease annotations
Evidence codes: IAGP association of genotype and phenotype

A mitochondrial complex III deficiency characterized by neonatal onset of severe metabolic acidosis associated with hyperammonemia and hypoglycemia and that has material basis in homozygous mutation in the UQCRC2 gene on chromosome 16p12.

Associated genes (1):
- UQCRC2 (ubiquinol-cytochrome c reductase core protein 2): implicated, IAGP

Identifier: DOID:0080114
Synonyms: MC3DN5; UQCRC2-RELATED CONDITION
Parent terms: is a mitochondrial complex III deficiency
